Organism: Homo sapiens
Source: miEAA, NPInter mature

microRNAs (1):
- hsa-miR-127-5p

microRNA set: AC020956.3
